Gene list: JHESOAD1
Species: Homo sapiens
Database: Harmonizome dataset CCLE Cell Line Gene CNV Profiles
Description: cell line derived from oesophagus (Cancer Cell Line Encyclopedia)
Set type: cell line
Association: gene-cell line associations by copy number variation of gene across cell lines
Measurement: copy number variation by microarray

High copy number (692):
DGCR5, C22orf39, PRODH, TSSK2, HIRA, GSC2, UFD1, ESS2, MTNR1B, MRPL40, DGCR11, ARHGAP42, DGCR6, DGCR2, SLC25A1, CLTCL1, MIR301B, MIR130B, YDJC, PPIL2, YPEL1, CCDC116, MAPK1, SDF2L1, SLC36A4,
HPN, ZNF792, GRAMD1A, SCN1B, HPN-AS1, LOC400685, POM121L8P, MIR3920, TRPC6, FAT3, CDC45, CLDN5, LINC00895, GPATCH1, FAAP24, RHPN2, CEP89, UBE2L3, HIC2, TMEM191C, LINC00904, ZNF30, PGR, PI4KAP2, USP18,
MMP13, DCUN1D5, MMP10, MMP3, MMP12, MMP1, WTAPP1, SEPT5-GP1BB, SEPTIN5, GP1BB, MIR4761, MIR185, COMT, ARVCF, TXNRD2, TANGO2, RTL10, MMP8, MMP27, DGCR6L, MIR1286, LINC00896, LOC284865, RTN4R, ZDHHC8,
LOC388849, TRMT2A, RANBP1, MIR1306, MIR3618, DGCR8, ZNF790, ZNF850, ZNF345, ZNF790-AS1, SNORD104, SNORA50C, ANGPTL5, TEX2, CEP126, ERN1, DYNC2H1, LRRC74BNL, THAP7, LZTR1, THAP7-AS1, AIFM3, CRKL, SNAP29, SERPIND1,
TBX1, MMP20, MMP7, TMEM123, DORIP1, BLTP3B, PPP2R3A, ZNF724, ZNF91, SLC7A4, P2RX6, LSM14A, MED15, ZNF74, KLHL22, SCARF2, FAM187B, MIR511, POM121L4P, TMEM191A, PI4KA, ELK2AP, P2RX6P, LRRC74B, BIRC2,
BIRC3, YAP1, FXYD5, FXYD7, FXYD1, LGI4, FXYD3, MIR211, KLF13, MTMR10, FAN1, LOC283710, GNB1L, HLA-DQA1, MISO1, OTUD7A, HERC2P10, HCG23, BTNL2, HLA-DRA, EPS8L1, CEBPA-DT, TTC28, CEBPG, KCTD15,
PEPD, LSR, CHST8, TNNT1, PTPRH, DNAAF3, TNNI3, SYT5, CFAP300, BCRP2, TRPM1, CNTN5, KLHL12, TSBP1, TDRD12, NUDT19, SLC7A9, ANKRD27, RGS9BP, LOC400684, ZNF507, PDCD5, MUC22, UBA2, WTIP,
ZNF302, SCGB1B2P, CEBPA, SLC7A10, LRP3, MRC1, ZNF260, GREM1, LOC728752, ZNF566, ZFP82, LOC644189, ZNF567, ZNF461, ZNF382, ZNF529, LINC03103, GPSM3, AGPAT1, EGFL8, PBX2, AGER, RNF5, NOTCH4, FKBPL,
PRRT1, PPT2, LOC100507547, PPT2-EGFL8, DPY19L3, TNXA, CYP21A1P, CYP21A2, WHR1, C4B, C4A, DXO, C4B_2, SKIC2, SNHG32, HSPA1B, MIR1236, SNORD52, SNORD48, NEU1, NELFE, CFB, ZBTB12, EHMT2, C2,
SLC44A4, HSPA1A, SAPCD1, VWA7, VARS1, LSM2, HSPA1L, HCG27, POU5F1, TCF19, PSORS1C3, PPP1R12C, C6orf15, PSORS1C2, CDSN, PSORS1C1, CCHCR1, GARRE1, GPI, SCGB2B3P, SCGB2B2, PDCD2L, WDR88, ADCY8, DPYD,
FMN1, TNF, LST1, LTB, NCR3, LTA, HLA-C, MPIG6B, DDAH2, CLIC1, MSH5-SAPCD1, MSH5, RPS5, HLA-B, MICA, HCP5, HCG22, ZNF599, ZNF181, NFKBIL1, ATP6V1G2-DDX39B, SNORD117, DDX39B, SNORD84, ATP6V1G2,
MCCD1, MICB, HCG26, PRRC2A, SNORA38, BAG6, APOM, AIF1, SCG5, LRFN3, HCST, TYROBP, APLP1, NFKBID, KIRREL2, NPHS1, MIR4646, C6orf47, GPANK1, CSNK2B, LY6G5B, LY6G5C, LY6G6D, LY6G6F, LY6G6C,
ABHD16A, LY6G6E, CLIP3, ALKBH6, SYNE4, SDHAF1, MIR548AE2, ZNF536, CHRNA7, LINC00665, TBC1D3P2, TSHZ3, ZFP14, C17orf67, ATF6B, WHAMMP1, LTBP4, UQCRFS1, FFAR3, ARHGAP33, PRODH2, THAP8, PROSER3, LIN37, HSPB6,
PSENEN, IGFLR1, U2AF1L4, ZNF565, ZNF146, COX7A1, POLR2I, TBCB, CAPNS1, ANKFN1, NOG, KRT37, KRT31, KRT36, LOC100505782, KRT38, KRT32, KRT35, KRTAP16-1, KRTAP17-1, TBX2, LINC00906, LOC100505835, NACA2, LINC02875,
SHKBP1, KRT33A, KRT33B, INTS2, KRTAP4-11, KRTAP4-12, KRTAP9-1, KRTAP4-1, KRTAP4-2, KRTAP4-5, KRTAP4-3, KRTAP4-6, KRTAP4-4, KRTAP4-9, SLC2A3, KRTAP9-9, KRTAP9-4, SLC2A14, KMT2B, KRTDAP, DMKN, GAPDHS, SBSN, TMEM147, LOC100506469,
UPK1A-AS1, COX6B1, ZBTB32, UPK1A, ETV2, HAUS5, RBM42, KRT23, KRT20, FFAR2, EFCAB3, MAGI1, PCTP, TBX4, SPTBN4, PTPRG-AS1, GJD3, MRC2, POP4, CHCT1, KRTAP2-1, MED13, KRTAP2-2, KRTAP2-3, KRTAP1-1,
KRTAP1-3, KRTAP1-5, KRTAP3-2, KRTAP3-3, KRT40, KRTAP3-1, KRT39, WDR62, ATP4A, KRT12, TOP2A, LOC100128682, TMEM100, KRTAP2-4, CEP15, UTP18, BRIP1, TLK2, SNORD116-8, SNORD116-7, SNORD116-5, SNORD116-2, SNORD116-4, SNORD116-24, SNORD116-22,
SNORD116-23, SNORD116-28, SNORD116-29, SNORD116-26, SNORD116-6, SNORD116-10, SNORD116-1, SNORD116-12, SNORD116-19, SNORD116-14, SNORD116-17, SNORD116-11, SNORD116-15, SNORD116-16, SNORD116-18, SNORD116-21, SNORD116-27, SNORD116-25, SNORD116-13, SNORD116-20, PWARSN, SNORD64, SNORD107, SNORD116-9, PWAR5,
SNORD108, SNORD116-3, CDC6, IZUMO1R, HEPHL1, METTL2A, VSTM2B, USF2, HAMP, TNS4, CD22, MIR5196, FFAR1, KRT10, KRT10-AS1, KRT28, SMCO4, MAG, RNF126P1, SCPEP1, SRSF8, RARA, SNURF, APPBP2, GPR83,
MRE11, ANKRD49, LOC284395, KRTAP4-8, C19orf12, MED17, PPM1D, IGFBP4, ARHGAP11A, CWC15, KDM4E, KDM4D, NPAP1, KRT27, KRT26, KRT25, AMOTL1, FUT4, C11orf97, PIWIL4, SCARNA9, SNORA1, SNORD6, BKGD, SNORA8,
SNORA25, SNORA18, SNORA40, TAF1D, CEP295, SNORA32, SNORD5, MIR1304, ADAMTS9-AS2, DEUP1, MBTD1, MAGEL2, LOC100288637, KRT24, KRT222, VSTM5, CCR7, PLEKHF1, USP32, KRT34, PWRN1, NDN, WIPF2, MSL1, RAPGEFL1,
URI1, LRIG1, SNRPN, BCAS3, CCNE1, CASC3, MIR4508, MKRN3, KRTAP4-7, PANX1, SMARCE1, KBTBD8, MIR4272, MAP1LC3B, C16orf95, FBXO31, SLC25A26, KRTAP9-2, CIBAR2, LOC400548, SNORD109A, SNORD109B, LINC00311, LOC727710, MIR5093,
BANP, SUCLG2, KLHDC4, SLC7A5, JPH3, CA5A, CYFIP1, MIR5189, ZFPM1, ZDHHC7, PLAA, KIAA0513, LOC100506422, TEK, LRRC19, CYBA, MVD, IL17C, ZCCHC14, TNXB, LOC100287036, TUBGCP5, ZNF469, CRISPLD2, EQTN,
REXO6P, FOXF1, FENDRR, COX4I1, CLMB, MIR1910, GINS2, LOC283683, IFT74, GSE1, AKAP1, KLHL36, PABPN1L, COTL1, TRAPPC2L, RNF166, HSBP1, FLJ30679, MTHFSD, FOXC2, FOXL1, SNAI3, SNAI3-AS1, CDT1, APRT,
NIPA2, GALNS, MIR4722, CTU2, HSDL1, DNAAF1, USP10, OSGIN1, IFNK, C9orf72, CORO6, TAFA1, LOC146513, LINC00917, PWRN2, EMC8, PIEZO1, NIPA1, MEAK7, WFDC1, MAF, KCNG4, MBTPS1, TAF1C, NECAB2,
ADAD2, LINC00304, LOC400558, CBFA2T3, ACSF3, TP53I13, GIT1, ABHD15, ANKRD13B, MLYCD, WHAMMP3, ATP2C2, MIR3182, SPATA2L, CAAP1, SLC38A8, CDH15, SLC22A31, MOB3B, DYNLRB2, ZNF778, IRF8, SPATA33, CHMP1A, CDK10,
GOLGA8DP, HSD17B2, DPEP1, LOC100129617, SNORD68, SPG7, VPS9D1, VPS9D1-AS1, CPNE7, SPIRE2, RPL13, URAHP, GAS8-AS1, PRDM7, DBNDD1, GOLGA8S, SSH2, MPHOSPH6, SDR42E1, ANKRD11, ZNF276, AFG3L1P, MIR4523, FANCA, CRYBA1,
GOLGA6L1, TCF25, MIR4720, CENPBD1P, MC1R, DRC4, GAN, NUFIP2, CADPS, MIR708, MIR5579, CENPN, ATMIN, GCSH, C16orf46, TUBB3, TAOK1

Low copy number (113):
ZBTB8A, SGSM2, LINC00710, SNAR-F, DCLK2, TRAPPC9, DOK6, VMA21, ANXA6, PDE8B, PASD1, ROBO1, CELF2, LRRN3, PRRG3, RPRD1A, H6PD, NRG3, TRDN, ZNF10, ZNF268, CFAP299, IMMP2L, LOC100506990, AGBL4,
CR1, DOCK8, PCYT1B, THSD7B, FAM131C, GBE1, STS, GNG4, BET1, GNG11, FZD1, CASD1, PEG10, SGCE, COL1A2, TFPI2, CLCNKB, MIR653, MIR489, HEPACAM2, MIR4652, LOC729732, CYP51A1, GNGT1, MTERF1,
SV2C, SAMD9L, VPS50, SAMD9, GATAD1, MGC16142, PEX1, RBM48, LRRD1, KRIT1, FAM133B, ASNS, MGC72080, PDK4, PON2, ASB4, CALCR, CLDN12, KLF12, AKAP9, DPY19L2P4, ZNF655, ZKSCAN5, ZNF394, ZBED8L,
ANKIB1, MIR591, SEM1, PON1, PON3, DLX5, DLX6-AS1, DLX6, TMEM225B, ZSCAN25, SDHAF3, TAC1, STEAP1, MYH16, NPTX2, CDK6, KPNA7, MIR3609, TMEM130, ATP5MF, ARPC1B, PDAP1, PTCD1, BUD31, ZNF789,
SMURF1, LOC100506136, PPP1R9A, CYP3A7, CYP3A5, CYP3A7-CYP3A51P, STEAP2, OCM2, BRI3, BHLHA15, OR4F4, CPSF4, ATP5MF-PTCD1
